microRNA set: integrin alphaX-beta2 complex (GO:0034689)
Species: Homo sapiens
Database: miEAA, GO Annotations indirect mature

microRNAs (13):
- hsa-miR-455-3p
- hsa-miR-146a-5p
- hsa-miR-4537
- hsa-miR-6086
- hsa-miR-122-3p
- hsa-miR-6499-3p
- hsa-miR-25-5p
- hsa-miR-1247-3p
- hsa-miR-658
- hsa-miR-26b-5p
- hsa-miR-335-5p
- hsa-miR-6516-5p
- hsa-miR-377-5p
